Organism: Mus musculus
Source: MSigDB 2026.2.Mm, GO biological process

Members (35):
Tmem33, Bok, Sirt1, Bcap31, Ubqln1, Rnft1, Shisa5, Cav1, Atf6, Tmem259, Rnft2, Sgta, Nck2, Stub1, Fcgr2b, Rnf185, Ptpn2, Ddit3, Eif2ak3, Ubqln2, Tmem67, App, Sik2, Usp13, Atxn3,
Pik3r1, Nck1, Agr2, Spop, Tmx1, Ern1, Bag6, Serinc3, Rnf183, Herpud1

Gene set: GOBP_POSITIVE_REGULATION_OF_RESPONSE_TO_ENDOPLASMIC_RETICULUM_STRESS
positive regulation of response to endoplasmic reticulum stress
Exact source: GO:1905898
